establishment of chromosome localization
Homo sapiens, miEAA, miRPathDB GO Biological process mature

microRNAs (2):
hsa-miR-149-5p, hsa-miR-215-5p
